GO term: sulfur carrier activity
Species: Escherichia coli K-12
Database: Gene Ontology annotations
Description: Covalently binding to sulfur and delivering it to an acceptor molecule.
Identifier: GO:0097163
Parent terms: is a molecular carrier activity
Aspect: molecular function
Evidence codes: EXP inferred from experiment; IBA biological aspect of ancestor; IDA direct assay; IEA electronic annotation; IMP mutant phenotype

Genes annotated directly (9):
- csdE (sulfur acceptor protein CsdE): enables, IMP PMID:15901727; IBA
- fdhD (sulfurtransferase for molybdenum cofactor sulfuration): enables, IMP PMID:22194618; IBA; IEA
- iscS (cysteine desulfurase IscS): enables, EXP PMID:10739946
- sufE (sulfur carrier protein SufE): enables, IDA PMID:14644425; IDA PMID:17350000; IBA
- thiI (tRNA uridine 4-sulfurtransferase): enables, IDA PMID:10753862
- thiS (sulfur carrier protein ThiS): enables, IDA PMID:9632726; IBA
- tusA (sulfur transfer protein TusA): enables, IDA PMID:16387657; IEA
- tusD (sulfurtransferase complex subunit TusD): enables, IDA PMID:16387657; IBA
- tusE (sulfur transfer protein TusE): enables, IDA PMID:16387657; IBA

Complexes and other annotated entities (2):
- L-cysteine desulfurase complex: enables, IDA PMID:10739946
- SufE complex: enables, IDA PMID:14644425
